Organism: Gallus gallus
Source: Gene Ontology annotations
Aspect: cellular component
Evidence codes: IEA electronic annotation

Genes annotated directly (2):
- POLR2D: part of, IEA
- CRCP (CGRP receptor component): part of, IEA

Further genes annotated to more specific terms (71):
RTF1, POLR1D, POLR3F, GTF2E1, TERT, POLR3G, TBP, POLA2, POLR1E, TAF8, POLR3K, GTF2H2, POLR2C, A0A8V0XW40, POLR2L, MNAT1, TAF1, CDK7, TAF11, POLR3H, TWNK, TAF12, TAF4, GTF2E2, TAF2,
GTF2F2, PAF1, POLR1A, WDR61, GTF2A2, CTR9, TAF3, TAF7, PRIM1, A0A8V0X772, CDC73, POLR3B, TAF5L, LEO1, TAF4B, POLR1C, TUFT1, POLR3A, POLA1, GTF2H5, SUPT3H, GTF2H3, TAF10, ERCC3, POLR1B,
TAF9, POLR2H, POLR2J, POLR3E, TADA3, A0A8V0ZKV7, LOC428778, GTF2A1, TWISTNB, TBPL1, ZNFX1, KAT2A, POLR2I, CCNH, POLR2E, GTF2H1, PRIM2, POLRMT, POLR3C, GTF2A1L, POLR2F

GO term: RNA polymerase complex
Any complex that possesses RNA polymerase activity; generally comprises a catalytic subunit and one or more additional subunits.
Identifier: GO:0030880
Synonyms: multisubunit RNA polymerase
Parent terms: is a transferase complex, transferring phosphorus-containing groups; is a intracellular protein-containing complex
Child terms with annotated genes: DNA-directed RNA polymerase complex (71); RNA-directed RNA polymerase complex (2)
